chr5 7122566 7168969
Arabidopsis thaliana, miEAA, miRBase Cluster precursor

microRNAs (2):
ath-MIR1888a, ath-MIR5631
